Organism: Danio rerio
Source: FishEnrichr library GO Biological Process 2018
Set type: genes annotated to a Gene Ontology biological process

Genes (53):
- rab1bb (RAB1B, member RAS oncogene family b)
- rab43 (RAB43, member RAS oncogene family)
- tbc1d12a (TBC1 domain family, member 12a)
- rab34a (RAB34, member RAS oncogene family a)
- tbc1d22b (TBC1 domain family, member 22B)
- si:dkey-29b11
- tmed10 (transmembrane p24 trafficking protein 10)
- arl1 (ARF like GTPase 1)
- tbc1d9b (TBC1 domain family member 9b)
- rabgap1 (RAB GTPase activating protein 1)
- copa (coat protein complex I subunit alpha)
- rab1aa (RAB1A, member RAS oncogene family a)
- tmed1b (transmembrane p24 trafficking protein 1b)
- tbc1d12b (TBC1 domain family, member 12b)
- heatr3 (HEAT repeat containing 3)
- grtp1b (growth hormone regulated TBC protein 1b)
- tbc1d22a (TBC1 domain family, member 22a)
- rab1ab (RAB1A, member RAS oncogene family b)
- arl3b (ARF like GTPase 3b)
- rab11al (RAB11a, member RAS oncogene family, like)
- tbck (TBC1 domain containing kinase)
- rab44 (RAB44, member RAS oncogene family)
- stx5al (syntaxin 5A, like)
- stx7l (syntaxin 7-like)
- rab34b (RAB34, member RAS oncogene family b)
- rab1ba (zRAB1B, member RAS oncogene family a)
- tbc1d10c (TBC1 domain family, member 10C)
- si:ch211-239f4
- zfyve16 (zinc finger, FYVE domain containing 16)
- rab22a (RAB22A, member RAS oncogene family)
- tbc1d9 (TBC1 domain family, member 9 (with GRAM domain))
- arl6 (ARF like GTPase 6)
- grtp1a (growth hormone regulated TBC protein 1a)
- rab11a (RAB11a, member RAS oncogene family)
- zgc:162171 (zgc:162171)
- arl8 (ADP-ribosylation factor-like 8)
- tmed1a (transmembrane p24 trafficking protein 1a)
- arl3l2 (ADP ribosylation factor like GTPase 3, like 2)
- rab35b (RAB35, member RAS oncogene family b)
- nup62l (nucleoporin 62 like)
- si:dkey-151m15
- rab35a (RAB35, member RAS oncogene family a)
- ipo8 (importin 8)
- stx8 (syntaxin 8)
- zgc:171927 (zgc:171927)
- vps36 (vacuolar protein sorting 36 homolog)
- rab33a (RAB33A, member RAS oncogene family)
- arl3l1 (ADP ribosylation factor like GTPase 3, like 1)
- copb2 (coat protein complex I subunit beta 2)
- ipo7 (importin 7)
- rab3db (RAB3D, member RAS oncogene family, b)
- rab7b (RAB7b, member RAS oncogene family)
- si:dkeyp-20g2

Set: rab3da
